Organism: Mus musculus
Source: MSigDB 2026.2.Mm, GO biological process

Members (68):
Akt1 Ap3b1 Ap3d1 Ap4m1 Atg14 Atp13a2 Becn1 Cd81 Clu Depdc5 Gcc2 Gga3 Glmp Gnptab Gpr137b Gpr155 Hgs Hspa8 Igf2r Kics2 Kptn Lamp2 Lamtor1 Lamtor4 Lamtor5
Laptm5 Lhcgr Lmbrd1 Lyset M6pr Mat2a Meak7 Mfsd1 Ncoa4 Ndp Nedd4 Nlk Nmt1 Nprl2 Ogt Pik3c3 Pik3r4 Prkaa1 Prkaa2 Prmt1 Rab7 Rnf152 Rock2 Rptor Rraga
Rragc Rtn4 Samtor Scarb2 Sh3bp4 Snx16 Sorl1 Sort1 Szt2 Ube3a Vps4a Vps53 Vps54 Wdr24 Ywhag Zdhhc12 Zdhhc3 Zfyve16

Gene list: GOBP_PROTEIN_LOCALIZATION_TO_LYSOSOME
protein localization to lysosome
Exact source: GO:0061462
